# familial hyperinsulinemic hypoglycemia 5

Organism: Xenopus tropicalis
Source: Alliance of Genome Resources disease annotations
Evidence codes: IEA electronic annotation

A hyperinsulinemic hypoglycemia characterized by autosomal dominant inheritance of postprandial hypoglycemia, fasting hyperinsulinemia, and an elevated serum insulin-to-C peptide ratio that has material basis in mutation in the INSR gene on chromosome 19p13.

Associated genes (1):
- insr (insulin receptor): implicated via orthology, IEA based on INSR (Hsa)

Identifier: DOID:0070220
Synonyms: HHF5; hyperinsulinemic hypoglycemia due to INSR deficiency; hyperinsulinemic hypoglycemia due to insulin receptor deficiency; hyperinsulinism due to INSR deficiency
Parent terms: is a autosomal dominant disease; is a hyperinsulinemic hypoglycemia
